Organism: Mus musculus
Source: miEAA, GO Annotations indirect mature

microRNAs (1):
mmu-miR-15a-5p

microRNA set: pentraxin receptor activity (GO:0008029)
